Organism: Mus musculus
Source: miEAA, GO Annotations indirect mature

microRNAs (68):
- mmu-miR-146b-5p
- mmu-miR-5098
- mmu-miR-344e-3p
- mmu-miR-31-5p
- mmu-miR-195a-5p
- mmu-miR-466c-3p
- mmu-miR-703
- mmu-miR-3064-3p
- mmu-miR-29b-3p
- mmu-miR-665-3p
- mmu-miR-10b-5p
- mmu-miR-107-3p
- mmu-miR-3082-5p
- mmu-miR-210-3p
- mmu-miR-3089-5p
- mmu-miR-362-5p
- mmu-miR-27a-5p
- mmu-miR-467h
- mmu-miR-17-5p
- mmu-miR-30e-5p
- mmu-miR-339-5p
- mmu-miR-27a-3p
- mmu-miR-199a-5p
- mmu-miR-17-3p
- mmu-miR-144-3p
- mmu-miR-145a-5p
- mmu-miR-9-5p
- mmu-miR-297a-5p
- mmu-miR-335-3p
- mmu-miR-217-5p
- mmu-miR-22-3p
- mmu-miR-106a-5p
- mmu-miR-155-5p
- mmu-miR-24-3p
- mmu-miR-292a-5p
- mmu-miR-7b-5p
- mmu-miR-466f-3p
- mmu-miR-706
- mmu-miR-5101
- mmu-miR-34a-5p
- mmu-miR-101b-3p
- mmu-miR-181c-3p
- mmu-miR-200a-3p
- mmu-miR-124-3p
- mmu-miR-410-3p
- mmu-miR-20b-5p
- mmu-miR-344d-3p
- mmu-miR-467e-5p
- mmu-miR-694
- mmu-miR-129-5p
- mmu-miR-467f
- mmu-miR-290a-5p
- mmu-miR-204-5p
- mmu-miR-139-5p
- mmu-miR-467b-5p
- mmu-miR-486a-5p
- mmu-miR-669m-3p
- mmu-miR-10a-5p
- mmu-miR-1264-3p
- mmu-miR-138-5p
- mmu-miR-3062-5p
- mmu-miR-26a-5p
- mmu-let-7b-5p
- mmu-miR-1195
- mmu-miR-101a-3p
- mmu-miR-466b-3p
- mmu-miR-804
- mmu-miR-466p-3p

microRNA set: positive regulation of gluconeogenesis (GO:0045722)
